# beta-glucan biosynthetic process (GO:0051274)

Organism: Saccharomyces cerevisiae
Source: YeastEnrichr library GO Biological Process 2018
Set type: genes annotated to a Gene Ontology biological process

Genes (13):
- SKN1 (beta-glucan synthesis-associated protein SKN1)
- KRE6 (beta-glucan synthesis-associated protein KRE6)
- FKS1 (1,3-beta-D-glucan synthase)
- KAR2 (Hsp70 family ATPase KAR2)
- CWH41 (mannosyl-oligosaccharide glucosidase)
- GSC2 (1,3-beta-glucan synthase GSC2)
- HKR1 (Hkr1p)
- KEG1 (Keg1p)
- KNH1 (Knh1p)
- KRE5 (Kre5p)
- KRE9 (Kre9p)
- UGP1 (UTP glucose-1-phosphate uridylyltransferase)
- ROT2 (glucan 1,3-alpha-glucosidase ROT2)
